FMR1
Homo sapiens, miEAA, miRTarBase mature

microRNAs (6):
hsa-miR-130b-3p hsa-miR-21-5p hsa-miR-374a-5p hsa-miR-129-5p hsa-miR-101-3p hsa-miR-221-3p
